ETV6 (ETS variant transcription factor 6)
Homo sapiens, ChEA3 tissue library, other lower GI

Content: genes co-expressed with the factor in samples of this tissue

Co-expressed genes (300):
SLMAP, RASSF3, ESYT2, KIF13A, SYNPO2, SORT1, EDEM1, ITGA1, SGMS1, TCF20, CORO1C, HIPK1, YPEL2, MAPK1, HECA, UBE3C, SETD3, FCHSD2, RPS6KA3, PPP1R12B, PICALM, BIVM-ERCC5, LPP, SP1, IL13RA1,
CAB39, PPP1R15B, INPP4A, JAK1, CDS2, USP38, TRAF3, ECPAS, EEIG2, CTNND1, SVIL, UBR2, ANO6, PPP4R1, SORBS1, USP32, STK38L, MGAT5, MYLK, NBR1, CEMIP2, TRIO, CAMK2D, MCL1, FARP2,
NR2C2, DNAJC3, TGFBR1, RIPK1, AGO1, ADAM19, ARFGEF2, STK38, MAN1A1, NPTN, SEC24A, PLOD2, TBC1D1, CASK, ERAP1, GNG12, MPP7, MBNL1, KLF3, CPD, ZZEF1, SSH2, RAPGEF5, CBL, TACC1,
ATP11B, CTNNB1, KIF1B, CLTC, ITPR1, CNOT1, ADAR, KCTD20, NRP2, ARHGEF11, RREB1, TANC1, PCNX1, DTX3L, PALM2AKAP2, TRRAP, KIF5B, MCMBP, TGFBR2, KDM3B, CDK17, ZNF106, GNA13, TRIP12, LMTK2,
ZCCHC14, SPRY2, ATP9A, LBR, DPYSL3, PLN, MGAT4A, APOL6, NFKBIZ, BACH1, NEK7, GFPT1, MAPK14, DIP2B, BCL2L11, PIK3C2B, GPBP1L1, PTPRE, SAP30L, TPM1, TRAPPC10, NR3C1, SH3GLB1, ITPRID2, USP24,
KLF13, ACTG2, DENND4C, ITGA9, EIF4EBP2, RAPGEF2, AGFG1, SPTBN1, TMTC2, IQGAP1, TAB2, KDM3A, CAST, ASAP2, BLTP2, ABHD2, CDK8, STEAP2, SOS2, FLNC, RBM33, AHR, LRCH1, ITGA2, KLHL5,
SYNJ2, ACTR3, PRKCB, PARP4, CCDC50, BZW1P2, ARFGEF1, PTPRJ, MSRB3, ETS2, TM9SF2, CRACD, RMND5A, UBE2J1, PRR5L, SEC23A, RASSF5, PRR14L, PDLIM5, B4GALT5, CLCN3, DHX32, SPG11, DOCK10, PPP2R5C,
SH2B3, CDC42BPA, EFR3A, SLC20A1, MARCHF8, ATE1, EXT2, DES, AFF1, COPB1, SH3BGRL2, COP1, PSEN1, INO80, LRPPRC, PROX1, SEL1L3, INSIG1, ATF6, MTMR4, RNF145, DUSP16, EDEM3, LIMA1, MCU,
TP53BP2, KIF3B, CD163L1, KIAA1671, RNF169, UBR1, RTN4, CRKL, NCOA4, TMEM47, ATG2B, SETX, KDM7A, ATP8B1, SELENOI, RAP1A, SSH1, APAF1, PDE4DIP, GIT2, PTGER4, SERINC1, CUL3, DENND11, TNS3,
TEP1, EGLN1, GALNT1, SLC38A1, MKRN1, CSDE1, SIPA1L1, ALS2, CLINT1, DMD, PLXDC2, SUSD1, ATP10B, PLSCR1, NIBAN1, OSBP, ARHGEF6, PIK3CB, FBXO34, WSB2, MTMR1, ZFYVE26, SUSD6, TRAPPC11, IRF2BP2,
DNAJC13, RGMB, ELF1, PTPRK, COPA, AKT3, RNF19B, DOCK2, OPA1, FEM1B, GBP3, ITGB1, DOP1A, LRRC8D, SETD2, ADIPOR2, TNS1, IGF2R, IKZF1, ERBIN, CYRIB, NHSL1, CYP51A1, BCL11B, TRAPPC8,
MYO1B, LARP4B, CPXM2, EPPK1, EPG5, S1PR1, C3orf70, BLTP3B, TDRD7, LAMA4, VAV3, NCKAP1, MTUS1, SEC24D, GALNT8, DLC1, DSE, AGO4, RAF1, ENTPD4, DYNC1H1, TMEM248, PAK2, DOCK4, PANK3
